cervical squamous cell carcinoma
Homo sapiens, Alliance of Genome Resources disease annotations

A cervix carcinoma that has material basis in squamous cells of the cervix.

Identifier: DOID:3744
Synonyms: squamous cell carcinoma of cervix; squamous cell carcinoma of the cervix uteri
Parent terms: is a squamous cell carcinoma; is a cervix carcinoma
Evidence codes: IAGP association of genotype and phenotype; IEP expression pattern

Associated genes (22):
- ADAR (adenosine deaminase RNA specific): marker, IEP PMID:28109322
- BAX (BCL2 associated X, apoptosis regulator): marker, IEP PMID:17694953
- BIRC2 (baculoviral IAP repeat containing 2): marker, IEP PMID:12208731
- BRIP1 (BRCA1 interacting DNA helicase 1): marker, IEP PMID:24708616
- CCL22 (C-C motif chemokine ligand 22): marker, IEP PMID:28086903
- CCR4 (C-C motif chemokine receptor 4): marker, IEP PMID:28086903
- CD82 (CD82 molecule): marker, IEP PMID:15642213
- CSF1R (colony stimulating factor 1 receptor): marker, IEP PMID:18565574
- FGF7 (fibroblast growth factor 7): marker, IEP PMID:17306351
- FOS (Fos proto-oncogene, AP-1 transcription factor subunit): marker, IEP PMID:15514944
- FOSL1 (FOS like 1, AP-1 transcription factor subunit): marker, IEP PMID:15514944
- FOXP3 (forkhead box P3): marker, IEP PMID:28086903
- MIR21 (microRNA 21): marker, IEP PMID:26010154
- MIR31 (microRNA 31): marker, IEP PMID:21658006
- PDPN (podoplanin): marker, IEP PMID:16528371
- SMAD3 (SMAD family member 3): marker, IEP PMID:28086903
- TIMP2 (TIMP metallopeptidase inhibitor 2): marker, IEP PMID:16619570
- TMBIM6 (transmembrane BAX inhibitor motif containing 6): marker, IEP PMID:15337562
- TNFRSF4 (TNF receptor superfamily member 4): marker, IEP PMID:28086903
- TNFSF4 (TNF superfamily member 4): marker, IEP PMID:28086903
- TP53 (tumor protein p53): marker, IEP PMID:17969407
- TYMP (thymidine phosphorylase): marker, IEP PMID:16803522

Shown not to apply (1):
- FGFR3 (fibroblast growth factor receptor 3): not implicated, IAGP PMID:11605053
